# Toll-like receptor signaling pathway

Organism: Homo sapiens
Source: Rat Genome Database Pathway Ontology annotations
Evidence codes: IEA electronic annotation; ISO sequence orthology; TAS traceable author statement

Toll-like receptors represent a large and the better understood family of pattern recognition receptors that sense an array of exogenous structures, and recent evidence shows they can also recognize defective endogenous molecules. The intracellular signaling cascades they set in motion lead to the expression of inflammatory mediators.

Genes annotated directly (33):
- TRADD (TNFRSF1A associated via death domain): TAS PMID:21235323
- TICAM2 (TIR domain containing adaptor molecule 2): TAS PMID:21235323; IEA from KEGG
- TRAF3 (TNF receptor associated factor 3): TAS PMID:21235323; IEA from KEGG
- CD14 (CD14 molecule): TAS PMID:22119168; IEA from KEGG
- TLR2 (toll like receptor 2): TAS PMID:21235323; IEA from KEGG; ISO PMID:16973131; 1 more
- IRAK2 (interleukin 1 receptor associated kinase 2): TAS PMID:21235323
- UBE2V1 (ubiquitin conjugating enzyme E2 V1): TAS PMID:21235323
- UNC93B1 (unc-93B1 regulator of TLR signaling): TAS PMID:21235323
- TBK1 (TANK binding kinase 1): TAS PMID:21235323; IEA from KEGG
- TRAF6 (TNF receptor associated factor 6): TAS PMID:21235323; IEA from KEGG
- TAB3 (TGF-beta activated kinase 1 (MAP3K7) binding protein 3): TAS PMID:20940366
- TIRAP (TIR domain containing adaptor protein): TAS PMID:21235323; IEA from KEGG
- TICAM1 (TIR domain containing adaptor molecule 1): TAS PMID:21235323; IEA from KEGG
- TLR3 (toll like receptor 3): TAS PMID:21235323; IEA from KEGG; ISO PMID:16973131
- TLR5 (toll like receptor 5): TAS PMID:21235323; IEA from KEGG; ISO PMID:16973131
- TAB1 (TGF-beta activated kinase 1 (MAP3K7) binding protein 1): TAS PMID:20940366; IEA from KEGG
- TLR4 (toll like receptor 4): TAS PMID:21235323; TAS PMID:22119168; IEA from KEGG; 1 more
- UBE2N (ubiquitin conjugating enzyme E2 N): TAS PMID:21235323
- TLR7 (toll like receptor 7): TAS PMID:21235323; IEA from KEGG
- IRF3 (interferon regulatory factor 3): TAS PMID:21235323; IEA from KEGG
- IRAK3 (interleukin 1 receptor associated kinase 3): ISO PMID:28954388
- TLR1 (toll like receptor 1): TAS PMID:21235323; IEA from KEGG; ISO PMID:16973131
- MYD88 (MYD88 innate immune signal transduction adaptor): TAS PMID:21235323; IEA from KEGG
- MAP3K7 (mitogen-activated protein kinase kinase kinase 7): TAS PMID:21235323; IEA from KEGG
- TLR6 (toll like receptor 6): TAS PMID:21235323; IEA from KEGG; ISO PMID:16973131; 1 more
- LY96 (lymphocyte antigen 96): TAS PMID:21741580; TAS PMID:22119168; IEA from KEGG
- IRAK4 (interleukin 1 receptor associated kinase 4): TAS PMID:21235323; IEA from KEGG
- TAB2 (TGF-beta activated kinase 1 (MAP3K7) binding protein 2): TAS PMID:20940366; IEA from KEGG
- RIPK1 (receptor interacting serine/threonine kinase 1): TAS PMID:21235323; IEA from KEGG
- IRAK1 (interleukin 1 receptor associated kinase 1): TAS PMID:21235323; IEA from KEGG
- TLR9 (toll like receptor 9): TAS PMID:21235323; IEA from KEGG; ISO PMID:16973131
- TLR8 (toll like receptor 8): TAS PMID:21235323; IEA from KEGG
- LBP (lipopolysaccharide binding protein): TAS PMID:22119168; IEA from KEGG

Genes annotated directly: IEA from KEGG (76):
- AKT3 (AKT serine/threonine kinase 3)
- TOLLIP (toll interacting protein)
- PIK3R1 (phosphoinositide-3-kinase regulatory subunit 1)
- CCL5 (C-C motif chemokine ligand 5)
- MAP2K4 (mitogen-activated protein kinase kinase 4)
- IFNA16 (interferon alpha 16)
- IFNA8 (interferon alpha 8)
- IFNAR2 (interferon alpha and beta receptor subunit 2)
- IFNA2 (interferon alpha 2)
- MAPK13 (mitogen-activated protein kinase 13)
- IFNB1 (interferon beta 1)
- MAP2K7 (mitogen-activated protein kinase kinase 7)
- CASP8 (caspase 8)
- MAPK14 (mitogen-activated protein kinase 14)
- IFNAR1 (interferon alpha and beta receptor subunit 1)
- PIK3CD (phosphatidylinositol-4,5-bisphosphate 3-kinase catalytic subunit delta)
- MAPK10 (mitogen-activated protein kinase 10)
- NFKBIA (NFKB inhibitor alpha)
- IFNA17 (interferon alpha 17)
- CXCL9 (C-X-C motif chemokine ligand 9)
- FOS (Fos proto-oncogene, AP-1 transcription factor subunit)
- CXCL11 (C-X-C motif chemokine ligand 11)
- MAP2K6 (mitogen-activated protein kinase kinase 6)
- CXCL10 (C-X-C motif chemokine ligand 10)
- MAP3K8 (mitogen-activated protein kinase kinase kinase 8)
- MAPK3 (mitogen-activated protein kinase 3)
- NFKB1 (nuclear factor kappa B subunit 1)
- IL6 (interleukin 6)
- FADD (Fas associated via death domain)
- IFNA6 (interferon alpha 6)
- IL1B (interleukin 1 beta)
- IFNA13 (interferon alpha 13)
- IKBKG (inhibitor of nuclear factor kappa B kinase regulatory subunit gamma)
- STAT1 (signal transducer and activator of transcription 1)
- IFNA10 (interferon alpha 10)
- CCL4 (C-C motif chemokine ligand 4)
- MAP2K2 (mitogen-activated protein kinase kinase 2)
- IFNA21 (interferon alpha 21)
- IFNA7 (interferon alpha 7)
- MAPK8 (mitogen-activated protein kinase 8)
- PIK3R3 (phosphoinositide-3-kinase regulatory subunit 3)
- CD40 (CD40 molecule)
- JUN (Jun proto-oncogene, AP-1 transcription factor subunit)
- CD80 (CD80 molecule)
- IL12B (interleukin 12B)
- RAC1 (Rac family small GTPase 1)
- CXCL8 (C-X-C motif chemokine ligand 8)
- MAPK11 (mitogen-activated protein kinase 11)
- SPP1 (secreted phosphoprotein 1)
- PIK3CB (phosphatidylinositol-4,5-bisphosphate 3-kinase catalytic subunit beta)
- MAP2K3 (mitogen-activated protein kinase kinase 3)
- IFNA4 (interferon alpha 4)
- MAPK1 (mitogen-activated protein kinase 1)
- CD86 (CD86 molecule)
- IL12A (interleukin 12A)
- MAPK12 (mitogen-activated protein kinase 12)
- IFNA14 (interferon alpha 14)
- IFNA5 (interferon alpha 5)
- AKT1 (AKT serine/threonine kinase 1)
- PIK3CG (phosphatidylinositol-4,5-bisphosphate 3-kinase catalytic subunit gamma)
- PIK3CA (phosphatidylinositol-4,5-bisphosphate 3-kinase catalytic subunit alpha)
- PIK3R2 (phosphoinositide-3-kinase regulatory subunit 2)
- IKBKE (inhibitor of nuclear factor kappa B kinase subunit epsilon)
- IRF7 (interferon regulatory factor 7)
- AKT2 (AKT serine/threonine kinase 2)
- RELA (RELA proto-oncogene, NF-kB subunit)
- CHUK (component of inhibitor of nuclear factor kappa B kinase complex)
- IKBKB (inhibitor of nuclear factor kappa B kinase subunit beta)
- CCL3 (C-C motif chemokine ligand 3)
- MAPK9 (mitogen-activated protein kinase 9)
- TNF (tumor necrosis factor)
- MAP2K1 (mitogen-activated protein kinase kinase 1)
- PIK3R5 (phosphoinositide-3-kinase regulatory subunit 5)
- IFNA1 (interferon alpha 1)
- IRF5 (interferon regulatory factor 5)
- CTSK (cathepsin K)

Identifier: PW:0000814
Parent terms: is a pattern recognition receptor mediated signaling pathway
